# positive regulation of T-helper 17 type immune response

Organism: Mus musculus
Source: Gene Ontology annotations
Aspect: biological process
Evidence codes: IDA direct assay; IEA electronic annotation; IMP mutant phenotype; ISO sequence orthology; NAS non-traceable author statement

Any process that activates or increases the frequency, rate or extent of T-helper 17 type immune response.

Genes annotated directly (11):
- Arid5a (AT-rich interaction domain 5A): involved in, IMP PMID:27022145
- Card9 (caspase recruitment domain family, member 9): involved in, IMP PMID:24470469; IMP PMID:32358020; IEA; ISO
- Clec4n (C-type lectin domain family 4, member n): involved in, IMP PMID:32358020
- Clec7a (C-type lectin domain family 7, member a): involved in, IMP PMID:32358020
- Il12b (interleukin 12b): involved in, ISO
- Il23a (interleukin 23, alpha subunit p19): involved in, IDA PMID:19501566; ISO
- Jak2 (Janus kinase 2): involved in, NAS PMID:16482511
- Mir301 (microRNA 301): acts upstream of or within, IMP PMID:22517757
- Nlrp10 (NLR family, pyrin domain containing 10): involved in, IMP PMID:23071280
- Prkcq (protein kinase C, theta): involved in, IMP PMID:16493044
- Tyk2 (tyrosine kinase 2): involved in, NAS PMID:16482511

Complexes and other annotated entities (1):
- Interleukin-23-receptor complex: involved in, NAS PMID:16482511

Further genes annotated to more specific terms (9):
- Opa1 (OPA1, mitochondrial dynamin like GTPase)
- Nfkbid (nuclear factor of kappa light polypeptide gene enhancer in B cells inhibitor, delta)
- Nlrp3 (NLR family, pyrin domain containing 3)
- Brd2 (bromodomain containing 2)
- Nfkbiz (nuclear factor of kappa light polypeptide gene enhancer in B cells inhibitor, zeta)
- Brd4 (bromodomain containing 4)
- Malt1 (MALT1 paracaspase)
- Mir326 (microRNA 326)
- Ep300 (E1A binding protein p300)

Identifier: GO:2000318
Synonyms: positive regulation of Th17 immune response
Parent terms: is a positive regulation of adaptive immune response based on somatic recombination of immune receptors built from immunoglobulin superfamily domains; is a regulation of T-helper 17 type immune response
Regulates: positively regulates T-helper 17 type immune response
Child terms with annotated genes: positive regulation of T-helper 17 cell differentiation (10)
